# testis (part 4 of 4)

Organism: Sus scrofa
Source: TISSUES (Jensen lab), experiments channel; confidence from 1 to 5
Aspect: BrendaTissueOBO

A typically paired male reproductive gland that produces sperm and that in most mammals is contained within the scrotum at sexual maturity.

Genes annotated directly: confidence 0, Array, continued:
FMO2 ASPA GPR68 AQP10 HPCAL4 TBX5 TMEM252 ALOX15B LOC100156611 MOCOS LOC100156107 SASH3 GPR15 METRN FBLIM1 GSX1 EYS TRAT1 LOC100521027 PGR EGR2 ARHGEF28 C1QL2 TMEM212 TEX11
NKG7 PNPLA1 GPC3 IFN-DELTA-5 CNTN1 LOC100514356 PARS2 GPR132 MS4A12 TMOD2 HCAR1 KHDC3L PSMB9 SYP ADAMTSL2 C2orf66 LOC100513557 BARHL1 SLC35D2 DAGLB C1QTNF12 SFRP5 NMBR F1SUY7_PIG NRL
ACMSD IAPP SPHKAP DIO3 HOXD12 B3GNT6 LOC100624836 SLC13A4 IGFN1 L1CAM GABRG2 ITGB1BP2 F1RHG2_PIG LOC100153519 LOC100737224 IL5RA ZC3H12D MAGEL2 CD40 CALHM4 LOC106509673 VSIG1 FHDC1 DIPK1C VWC2
B3GALT5 SLC46A2 TREM2 PDGFA CSF3 PLPPR5 TACSTD2 HDAC10 SVEP1 LOC100523835 CNGA2 CSMD2 ASB9 GBX2 USP26 CRLF1 INSM2 AGTR2 CFAP47 OR51G1 HCLS1 HYAL3 TTC36 CHRNA10 BTNL9
LOC110258631 SLC7A14 TATDN3 TCEAL1 LOC100515042 ZGRF1 LOC100519606 CPLANE2 PIWIL4 FGF13 LOC100520757 IL1A ARID5A ESRRB LOC100738083 SOX3 FBXO40 AMZ1 PRRG2 OR51C1P XKR8 PLPPR1 NKX2-5 SLC4A1 KRT34
THEMIS2 C1QL3 HCK CLDN14 PDC ELFN2 OLF42-3 IGSF10 S100A14 CHMP4C SACS LOC100519710 LOC110255769 KLHL23 RPS6KA6 LOC100525471 FCRLA RANBP3L MIR196A-2 NHLH1 RAB33A IL34 MIR2411 PTCHD1 EXOC3L4
KIAA1755 CYP1A1 LOC100522145 MYBPH DIO1 COLQ HRH1 NXPH3 PROM2 LOC100156196 CDH12 LOC110262260 PLAC8 HPX PLEKHA4 OR51F1 PKLR FBXL7 DNASE1L3 KCNJ9 MAP4K1 RGS18 BTN1A1 PNLIPRP1 SPIN3
ALG1 EMX1 NEUROD1 STING1 USH1G DLGAP1 MIR152 LCN8 SLITRK6 SPSB2 MOB3C RUSC1 NCR2 MS4A8 LOC100153261 RETNLB SV2A STYK1 SOX14 CLEC1A FMR1NB ROR2 LOC100155267 SPOCK1 MIR744
A0A287BGX5_PIG PLPPR4 LOC100522088 CPLX3 CST11 DENND3 INA ADGRG3 FRMD5 FCRL6 SFT2D3 OPALIN DPYSL5 C2orf80 RPS6KA2 GABRA3 LOC100154723 PNPLA3 LOC110255867 SYTL5 ABCG8 FEZ1 C1GALT1C1 SLC29A4 TMEM35A
PPP2R3A LOC100157581 VIT LOC106504368 F5 HID1 SYT13 LOC100512238 BNIP5 LOC100622082 LOC100151922 LOC106507488 GRM3 PCSK2 MAP3K6 TPRG1 LOC100157508 LOC100736710 NFE2 CASQ2 CLDN7 KCNE3 OTOP1 ZAP70 CAPN12
CHST7 CEBPE FBXL8 LOC100525476 GP1BA RHOD MAGIX MMP7 CD1E LRRC38 EBF2 ZNF782 IDO1 P2RX2 AVPR2 UNC5D APOOL A2ML1 FAM171B ADAMTS14 HOXB4 TLL1 KAZN PTGFR GDAP1
INSC HPN PNLIPRP3 HAPLN2 GFI1 NEFL LGI4 OR52J3 LOC100620339 BNC1 PSAPL1 LOC100153913 OR5C1 LOC100523913 CD300LB ATCAY TP53I3 HES3 SDR42E1 RNF223 LOC100521825 ZNF704 SLC26A2 ssc-miR-708-5p TAC4
CD3E KCNK10 LOC100512976 MYCL CACNA1G C5 CFTR SLC28A3 MLC1 PROX2 FGF17 CYP2U1 A0A5G2R3N2_PIG FFAR1 RORB URAD IL1B2 SEC14L2 UPK3BL2 ETNPPL HRC GARNL3 OTUD6A CDNF RPP25
AGMAT FBLN7 CCDC177 TMEM79 FOXB1 KLRG1 REG3G DBH PIMREG SYDE2 CBLN3 NEURL3 TMEM82 UPK1A GHRL RNF122 LOC100153087 B3GNT5 NLRP5 COL11A1 SCIMP TRPC6 LOC110255360 SRPK3 NETO1
EFCC1 BTNL2 MB21D2 SLC16A8 PORCN GPRASP1 CD40LG ANO9 SLC16A12 DTX3L MYMK DSCC1 F1SMH2_PIG SPTB VEGFD LOC396795 GRHL2 KRT5 GPR63 SLC30A10 HAS2 CCL4 GJB1 ZP3 PTPN5
CNDP1 XKR7 KRT20 CDX2 HOXD13 IZUMO1R GAB3 CLRN3 DPYS LRRN2 DENND5B P2RY13 PSORS1C2 SLC12A8 EPHA1 LGR6 SMTNL2 GJB7 DCAF12L2 LOC100516817 LOC100156119 ENTPD8 OR6K3 MBLAC2 BTC
SMOX KMT5B SLC15A1 SYTL1 PCED1B MEIS3 LOC100523420 LOXL3 SPRY4 PLCB2 CHRNA1 C2CD2L IL1RAPL2 PGLYRP2 F1S6S2_PIG EGFL6 CARMIL3 LONRF2 IFNA1 SNPH PIGR SNED1 DCLK3 P2RY4 KCNG4
SIRPB2 CDC20B GLTPD2 ZIC1 CMAH C17orf113 OR51S1 SERPINI2 GZMA WSCD2 ANKRD22 RBM41 CYTL1 STX1B PLLP LOC100515044 OR51F2 LOC100514671 LRRN3 GAL3ST4 SPTA1 ROBO2 P2RY14 SHROOM2 IL9R
NLRP3 LHX8 KCNMB3 RASL10A NPFFR2 SLAMF7 TRH GJA5 LOC110255232 PDZD7 NEIL1 SPRY3 KLHL38 ZDHHC8 GRM4 CCDC141 S100A2 COL10A1 LOC100523805 PADI4 SLAMF6 NTNG2 DNASE1 HBZ KCNJ13
C21orf62 CCDC198 PDZD4 FGF10 SELL P2RX7 LOC100152003 ADCY4 CAND2 PLEKHG5 LOC100517129 ADAMDEC1 MTCL3 GFOD1 CLCA1 FNDC1 F1RXJ8_PIG LOC100152712 SLC22A1 SLC24A4 MIR429 ENGASE BIVM LOC100625897 OR51G2
SLC9B2 MIR128-1 DEFB129 LOC110255212 FNDC7 TMEM40 VSIG8 TACR2 LIN28A IGSF9B TRAF3IP3 ACAN LOC100518052 BDKRB2 RDH5 ENDOG TOP1MT A1CF KPNA7 BBS10 C3H16orf54 SFTPA1 LOC110259877 LOC102157603 PI3
TFEC CLXN TSPOAP1 SYT17 LOC100624109-2 NKX1-2 GPR6 ITGB3 LRFN5 XYLB FITM1 GRID1 LOC100516963 ABCG1 DEF6 KY ZC3H12B SFTPB LRIT2 AGXT KLHL31 B3GALT2 LOC100524156 TMPRSS6 LAMC2
RHCG LOC100154323 PLIN4 DPP3 SELE HYAL1 RHCE MCTS1 CHL1 HAPLN3 MIR215 A0A5G2QH53_PIG ADGRG2 DEGS2 LOC100158167 TM4SF4 ZSWIM3 LOC110255221 ZNF2 KLF8 RBP7 LOC110258855 GRIA2 KISS1 TMC3
PLEKHA2 CACNG7 LOC100513415 GGT6 PTPN22 CACNG1 LOC100513291 DMKN STON2 FOXE1 GRIP2 SDC1 ARSB FMO5 TXNDC16 ADGRF3 C4H1orf52 KCNJ6 KCNH4 MPP3 FGF21 LOC100520313 ADGRD2 BATF2 TMEM177
SVOP HOXB8 GPR37L1 DFFB AICDA MIR15A GLDC FIBIN SLC6A12 KCNJ10 RSPO4 PROK1 P2RY1 CCDC125 RCCD1 LOC100737816 HOXB7 AIFM3 ATP1B4 UCP3 LOC110261298 ZP4 TBC1D25 LOC100152824 A0A287AG00_PIG
AKR1D1 MIR105-2 MIR206 UPP1 KCNK4 MIR99B NR0B2 SPNS3 NPY2R TIE1 TMPRSS5 BAK1 FRZB DGKK NECTIN4 KLHL21 RGR PHLDB3 LOC100155678 P2RY6 FAM124A XKRX P2RY10 ZACN PDZK1
PAPLN LOC100154079 ASTN1 MIR362 NXPH4 LOC110257698 DLX3 TM4SF5 LOC100156904 CMTM5 GADL1 SLC6A3 IL2RG SLC6A1 EPHA8 ADORA2B CNMD EXTL1 CEACAM19 MYF6 SLC13A5 GPR26 OTX1 TIRAP RGS17
FAM25A ZUP1 JPH3 BCAN SYCN INHBE HAUS7 F1RJ99_PIG KLHL1 HAO1 CD180 STAC2 KLHL25 OLFM3 LOC100513817 MX2 MPL SIAH2 XCR1 RALYL TBC1D2 RAB37 EOMES LOC100520342 OTUD7A
RBP3 CLDN19 LOC100156142 SYT3 OR51D1 COL26A1 COCH CNGA3 FAM180A GPR3 LOC100515824 PHKG1 A0A5G2RF30_PIG POP1 A0A287BRI2_PIG PMEL ARL11 SALL1 MYO16 ZMAT4 AADAT PRPS2 HOXB2 NPTX1 PAK5
CYP26C1 RETN SRL ANKRD66 OXT SEL1L3 SUSD1 DLL3 C9orf152 CRH CXorf65 R3HDML VSTM1 SLC38A4 SPINT1 LIPM UNC13C F1RUF1_PIG PIDD1 LGALS2 HCN4 LOC100157169 ID3 RAB38 TMEM54
GRIK2 NFYA NR0B1 LGALS4 SLC13A3 RPRML A0A287BMT3_PIG DHODH TGFB3 KCNH6 LRFN1 NOX5 CRYBA4 LCN9 HGFAC PLA2G4F RXFP1 ZSWIM9 FERMT1 WNT2 CD19 KRT24 CA12 LOC100155759 SLC9A5
KCNH7 EPS8L1 LOC110258581 LOC100621771 IKBKG LOC100520442 ADSS1 BPIFB4 TNR IL15RA GDPD2 STEAP1 TRIM21 EAF2 GFRAL RHO REN CLEC12A GALR2 FABP6 LOC110258939 ISX NTN3 TP73 SLC25A34
G6PC2 KEL MIR184 IL21R FSTL5 FXYD4 FNDC9 VSIG10L NRXN1 HHIPL2 FLYWCH1 PIGL CDH24 CALHM2 A0A287AZS3_PIG P2RX1 PPP1R14C MYLK2 MIR500 BHLHA15 TRIM65 MIR323 MIR106A VSTM2B CCR7
IGSF21 LOC100520823 SETD6 EPHB6 GNLY GSG1L2 MUSK FCAMR NFATC4 LOC100620277 DNAH11 LOC100516039 PRKG2 SH3TC1 KLHL13 HOXA13 TAS2R9 PPY CAMK1G CLDN6 ABHD15 AQP2 NEU2 CACNG3 LOC100519674
DPPA5 SMPDL3A DTX1 CCDC85A HSPA12B F1S9H7_PIG TREH TAS1R1 MYBPC2 LOC100519326 REM2 FOXA2 RAB27A DHRS13 ELMO3 LOC100739499 DPYSL4 IGFBP1 LOC100515784 CHRNA7 WDR81 OLIG3 LOC100621423 LOC100523670 VMO1
LOC100737069 CYP2B6B A0A287AP59_PIG SH2D7 ZKSCAN2 AQP4 PRIMPOL SKIDA1 CNR1 BCL10 SRPX2 TRPV5 MICAL1 SNCA CLDN15 ASAH2 CHAT CCR1 CUEDC1 C8A F1S987_PIG ZNF185 PLK3 LOC100517900 LOC100153863
HOXD1 SEZ6L2 HOXA7 HS6ST3 DYNLT4 BCL2L10 LOC100514986 SLITRK2 TMED6 ADAMTS8 CEACAM18 LOC100524388 SMPX ABRA LOC100518301 NLRP6 ATG16L2 CARD14 TEC BARHL2 MCF2L2 LOC100523310 LOC100156285 ESR2 MMP9
INSRR NNMT COL9A1 CXorf56 A0A287BS73_PIG TLR10 SLC25A14 LOC110258963 IL15 TRHDE TBX20 LOC100302368 LOC100626731 ADAMTS3 SLCO1C1 ABCC8 SFXN2 KLHL33 GPR15LG SRRM4 LOC100522080 CX3CR1 ALAS2 DOK2 CTTNBP2
LCK ANKLE1 LOC100152623 FOXN1 CNTNAP1 CYP26A1 HEPH CD48 CYP4F52 FCRLB JMJD7 CHI3L2 ITGB6 MASP1 P2RX3 TSC22D4 ELMOD1 SLC10A2 CYP7A1 MAP3K8 EBF4 PDZRN4 ROM1 FANCE KCNJ14
LOC100157950 UNC13D LACTBL1 LOC110258722 ESM1 TP63 CDHR4 CXCR3 KCNJ15 UPK3A MBOAT4 SBK1 CCDC170 FAM131C EVPL NOXA1 A0A287BQ31_PIG OCSTAMP OTC ALPK2 ANO4 TMEM143 PTCHD4 AKAP5 ADAMTS16
CNTN6 DMBX1 HBM RAB26 NR1H4 KCNS2 LOC100511607 CCDC22 PRELID2 UNCX LOC100155381 NFKBIE JAKMIP3 KRT73 SLC36A4 OTOP3 MIRLET7I TLCD1 BSX LRRC15 ABT1 ARHGAP4 PKN3 PVRIG VSIG2
SLC16A9 VSX2 LRRC75B MPO COL25A1 LCOR IRF6 VGF SLC2A6 UTP14A CACNA1S DLX1 SLC16A3 CXCR6 SEMA3B MYC UPK2 GABRQ MAB21L4 TMEM132C F1S501_PIG TRIM7 CRYBB1 TMEM114 ITGA11
LOC110257692 HHIPL1 CNKSR1 SOSTDC1 FILIP1 NDUFA1 HS3ST5 FFAR2 CYP2W1 FGB GCAT TRIM3 SIX1 SOWAHD IVL LOC100524016 AVP SEC16B SLC35D3 LOC100155823 RBM24 MLN TMEM74

Genes annotated directly: confidence 2, FAANG (401):
A0A287BQU9_PIG, A0A5G2QJQ4_PIG, A0A5G2R9C4_PIG, A0A5G2RK49_PIG, ABHD17A, ACSBG2, ACTL9, AGBL2, AGGF1, AK9, AKAP8L, ALDH1A1, ANXA13, AP1M1, AP2A2, AP3B1, ART3, ASRGL1, ATF1, ATF7IP2, ATOX1, ATP8B3, ATXN10, BAD, BPIFA3,
BRMS1, BTBD10, BTF3, C11orf74, C11orf91, C11orf94, C18orf21, C19orf67, C19orf71, C21orf91, C2H11orf58, C5orf58, CAMLG, CANX, CAPNS1, CAST, CAT, CATSPER1, CATSPERZ, CBR1, CCDC124, CCDC159, CCDC175, CCT6B, CCZ1,
CDC37, CDKL3, CDKN2D, CDO1, CDV3, CEP120, CEP170, CEP83, CETN3, CFAP126, CFAP210, CHAF1A, CHID1, CHTOP, CILP2, CIMAP1A, CIPC, CIRSR, CKAP5, CLK4, CLP1, CLPP, CLTB, COMP, COPE,
COX19, COX8A, COXFA4, CPAP, CPNE2, CPT1A, CRABP1, CSE1L, CSTPP1, CTNNA1, CTR9, CYCS, CYSTM1, DCAF4, DCAF5, DDB1, DDX39A, DEAF1, DHPS, DKK3, DLGAP3, DNAJB1, DNAJB6, DNM2, DOT1L,
DPEP3, DRAP1, DRC8, DSTN, DYDC2, ECSIT, EIF2S2, EIF3G, EIF4G2, ELAVL1, ELF5, ELOF1, ERICH6, ETF1, F1RKR0_PIG, F1RPD0_PIG, F1RWB7_PIG, F1S7I1_PIG, F1SHL4_PIG, F1SSK0_PIG, F3, FAM13B, FAM162A, FAM24B, FAM32A,
FAM50B, FAM81B, FAU, FBRS, FKBP2, FKBP8, FNTA, FOLR1, FTMT, G3BP2, GATAD2A, GDE1, GLIPR1L1, GLT1D1, GNS, GPR137, GTF2F1, GTF2F2, GTF2H1, HARS1, HAUS3, HDGFL2, HERPUD1, HERPUD2, HMGCR,
HMGN2, HNRNPA3, HNRNPH2, HNRNPM, HOMEZ, HSBP1, HSPA4, HSPA9, HTATIP2, HYLS1, I3LCL5_PIG, I3LHW4_PIG, I3LSU6_PIG, IDH1, IFT20, ILF2, IMMP1L, IQCF2, IQCF3, IQGAP2, KANSL1L, KIAA1257-2, KIF5C, KLC1, KXD1,
LDHA, LDHC, LMAN2, LOC100154127, LOC100156977, LOC100510917, LOC100516527, LOC100521680, LOC100524239, LOC100525452, LOC100621287, LOC100622121, LOC100738909, LOC100738931, LOC100739561, LOC102157705, LOC102163533, LOC110255209, LOC110255686, LRRC52, LRRC56, LRRC59, LRRD1, LSM7, LUZP2,
MACROD1, MACROH2A1, MAP2K2, MAPRE3, MARCHF2, MARCHF7, MARK3, MAT2A, MATR3, MBD3, MED31, MEIOB, MEX3D, MFF, MICOS10, MISP3, MROH2B, MRPL11, MRPL15, MRPL40, MRPL42, MRPS33, MRPS9, MTCH2, NAP1L4,
NDUFA11, NDUFA13, NDUFA2, NDUFB10, NDUFB7, NDUFS3, NDUFV1, NET1, NF2, NFU1, NGRN, NOXRED1, NPM1, NSA2, NUDT15, OAZ1, ODAD3, ODC1, OSER1, OTUB1, PAIP1, PAIP2, PBX4, PCBP3, PDCD10,
PDHB, PDZD9, PET100, PHC2, PIAS2, PINK1, PITHD1, PLAAT5, PLAC8L1, POC5, POLR2E, POMC, POMGNT1, PP2D1, PPM1D, PPP1R14B, PPP2CA, PPP4R1, PRDX2, PRDX5, PRDX6, PRKACA, PRKCD, PRKCSH, PROS1,
PRXL2A, PSMA1, PSMC3, PSMD13, PTPMT1, RAB11B, RAB28, RAB2B, RAB3IL1, RABGAP1, RAD23A, RARRES1, RCC1, REEP2, REEP5, RHOC, RNF14, RNF19B, RNFT1, RNMT, RPF1, RPL11, RPL13, RPL18, RPL26,
RPL29, RPL30, RPL37, RPN2, RPS13, RPS16, RPS17, RPS21, RPS28, RTN4, S100A1, SAA4, SAFB, SAMD4A, SAR1B, SEC24A, SENP6, SEPTIN10, SEPTIN4, SERPINB6, SF3B2, SGTA, SH3GL1, SHCBP1L, SHLD2,
SIL1, SIRT2, SLC25A39, SLC35G6, SLC9C1, SLCO6A1, SMIM14, SMIM7, SMKR1, SNAPIN, SNRNP70, SOX5, SOX6, SPATA24, SPATA31F3, SPATA9, SPEM2, SPMAP2, SPMIP1, SPMIP10, SPZ1, SQSTM1, STK11, STRAP, STXBP2,
SUPT16H, TAF7, TALDO1, TBCA, TCOF1, TECR, TEKTL1, TESMIN, TEX29, TEX38, TEX47, TEX49, TFDP2, TMED7, TMEM205, TMEM258, TMX2, TOMM70, TOPBP1, TPGS2, TRAPPC3, TRIM17, TRIM37, TRIR, TSG101,
TSGA10IP, TSSK6, TUBA1A, TXNDC2, UBC, UBE2E2, UBE2I, UBE2V2, UBL4B, UBQLN1, UBXN6, UQCRQ, USP16, VARS1, WASHC3, WDR83OS, YARS1, YIF1A, YIPF5, YJU2B, ZC3H11A, ZDHHC5, ZFAND6, ZNF638, ZNF672,
ZNHIT2

Genes annotated directly: confidence 3, Array | confidence 2, FAANG (115):
- GNAS (GNAS complex locus)
- LY6G5B (lymphocyte antigen 6 family member G5B)
- GSK3B (glycogen synthase kinase 3 beta)
- VIM (vimentin)
- GJA1 (gap junction protein alpha 1)
- DDX6 (DEAD-box helicase 6)
- RPS3 (ribosomal protein S3)
- TMEM9B (TMEM9 domain family member B)
- ARID2 (AT-rich interaction domain 2)
- CYP17A1 (cytochrome P450 family 17 subfamily A member 1)
- LGALS8 (galectin 8)
- UBAP2 (ubiquitin associated protein 2)
- CCNY (cyclin Y)
- CLDN11 (claudin 11)
- HSPA5 (heat shock protein family A (Hsp70) member 5)
- YWHAB (tyrosine 3-monooxygenase/tryptophan 5-monooxygenase activation protein beta)
- LOC100155138 (tubulin alpha-3 chain)
- LYPD4 (LY6/PLAUR domain containing 4)
- BSG (basigin)
- PTMA (prothymosin alpha)
- EIF4G3 (eukaryotic translation initiation factor 4 gamma 3)
- HNRNPF (heterogeneous nuclear ribonucleoprotein F)
- ESD (esterase D)
- PPP1CC (protein phosphatase 1 catalytic subunit gamma)
- SPARC (secreted protein acidic and cysteine rich)
- A0A286ZUD7_PIG
- SON (SON DNA and RNA binding protein)
- SDHB (succinate dehydrogenase complex iron sulfur subunit B)
- SRRM2 (serine/arginine repetitive matrix 2)
- CUL3 (cullin 3)
- GAPDH (glyceraldehyde-3-phosphate dehydrogenase)
- CFL1 (cofilin 1)
- FKBP1A (FKBP prolyl isomerase 1A)
- TUBA4A (tubulin alpha 4a)
- ARPC2 (actin related protein 2/3 complex subunit 2)
- EIF4H (eukaryotic translation initiation factor 4H)
- SERPINA5 (serpin family A member 5)
- RPL4 (ribosomal protein L4)
- PAPSS2 (3'-phosphoadenosine 5'-phosphosulfate synthase 2)
- AQP7 (aquaporin 7)
- MEAF6 (MYST/Esa1 associated factor 6)
- TMEM59 (transmembrane protein 59)
- A0A5G2QG23_PIG
- TRIP12 (thyroid hormone receptor interactor 12)
- QKI (QKI, KH domain containing RNA binding)
- GTF2A2 (general transcription factor IIA subunit 2)
- PPP1R2 (protein phosphatase 1 regulatory inhibitor subunit 2)
- AIMP1 (aminoacyl tRNA synthetase complex interacting multifunctional protein 1)
- PKM (pyruvate kinase M1/2)
- FMO1 (flavin containing dimethylaniline monoxygenase 1)
- JAK1 (Janus kinase 1)
- MMADHC (metabolism of cobalamin associated D)
- TMBIM6 (transmembrane BAX inhibitor motif containing 6)
- MED13L (mediator complex subunit 13L)
- HNRNPA1 (heterogeneous nuclear ribonucleoprotein A1)
- ABHD16A (abhydrolase domain containing 16A, phospholipase)
- SOD1 (superoxide dismutase 1)
- ATP5F1B (ATP synthase F1 subunit beta)
- ECE2 (endothelin converting enzyme 2)
- HNRNPUL1 (heterogeneous nuclear ribonucleoprotein U like 1)
- NUCKS1 (nuclear casein kinase and cyclin dependent kinase substrate 1)
- RTN3 (reticulon 3)
- RPL5 (ribosomal protein L5)
- RAB10 (RAB10, member RAS oncogene family)
- PRDX1 (peroxiredoxin 1)
- INHA (inhibin subunit alpha)
- BCL7C (BAF chromatin remodeling complex subunit BCL7C)
- YWHAQ (tyrosine 3-monooxygenase/tryptophan 5-monooxygenase activation protein theta)
- TIMP2 (TIMP metallopeptidase inhibitor 2)
- FOXK2 (forkhead box K2)
- SF3B1 (splicing factor 3b subunit 1)
- MEX3C (mex-3 RNA binding family member C)
- ITM2B (integral membrane protein 2B)
- GSTA4 (glutathione S-transferase alpha 4)
- GTSF1 (gametocyte specific factor 1)
- SORT1 (sortilin 1)
- TXNIP (thioredoxin interacting protein)
- PCBP2 (poly(rC) binding protein 2)
- RPL8 (ribosomal protein L8)
- CSDE1 (cold shock domain containing E1)
- SLAIN2 (SLAIN motif family member 2)
- COX6A1 (cytochrome c oxidase subunit 6A1)
- SSR2 (signal sequence receptor subunit 2)
- VDAC3 (voltage dependent anion channel 3)
- EIF5 (eukaryotic translation initiation factor 5)
- BNIP3L (BCL2 interacting protein 3 like)
- HSD17B3 (hydroxysteroid 17-beta dehydrogenase 3)
- ARF1 (ADP ribosylation factor 1)
- BRAF (B-Raf proto-oncogene, serine/threonine kinase)
- ACTR2 (actin related protein 2)
- HSP90AB1 (heat shock protein 90 alpha family class B member 1)
- BRD2 (bromodomain containing 2)
- LAPTM4A (lysosomal protein transmembrane 4 alpha)
- ARL6IP6 (ADP ribosylation factor like GTPase 6 interacting protein 6)
- USP7 (ubiquitin specific peptidase 7)
- MLEC (malectin)
- BAZ2B (bromodomain adjacent to zinc finger domain 2B)
- OLA1 (Obg like ATPase 1)
- LARP1 (La ribonucleoprotein 1, translational regulator)
- GARIN1A (golgi associated RAB2 interactor 1A)
- RPL19 (ribosomal protein L19)
- ACTB (actin beta)
- PSENEN (presenilin enhancer, gamma-secretase subunit)
- A2M (alpha-2-macroglobulin)
- HNRNPL (heterogeneous nuclear ribonucleoprotein L)
- DDX39B (DExD-box helicase 39B)
- PRKCQ (protein kinase C theta)
- CEP85 (centrosomal protein 85)
- IPO5 (importin 5)
- GPI (glucose-6-phosphate isomerase)
- CALM1 (calmodulin 1)
- YWHAZ (tyrosine 3-monooxygenase/tryptophan 5-monooxygenase activation protein zeta)
- MICU2 (mitochondrial calcium uptake 2)
- ACTA2 (actin alpha 2, smooth muscle)
- NUDT3 (nudix hydrolase 3)

Genes annotated directly: confidence 0, Array | confidence 2, FAANG (106):
- PIH1D2 (PIH1 domain containing 2)
- C9orf40
- TAF1D (TATA-box binding protein associated factor, RNA polymerase I subunit D)
- CTNNA3 (catenin alpha 3)
- TOMM6 (translocase of outer mitochondrial membrane 6)
- PRELID1 (PRELI domain containing 1)
- MMEL1 (membrane metalloendopeptidase like 1)
- TMEM208 (transmembrane protein 208)
- INSL6 (insulin like 6)
- CACYBP (calcyclin binding protein)
- ARV1 (ARV1 homolog, fatty acid homeostasis modulator)
- CFAP263 (cilia and flagella associated protein 263)
- CENPU (centromere protein U)
- PCNP (PEST proteolytic signal containing nuclear protein)
- EZH2 (enhancer of zeste 2 polycomb repressive complex 2 subunit)
- ARL3 (ADP ribosylation factor like GTPase 3)
- LOC100157017 (uncharacterized LOC100157017)
- LRRC23 (leucine rich repeat containing 23)
- TNNI3 (troponin I3, cardiac type)
- NME5 (NME/NM23 family member 5)
- TULP2 (TUB like protein 2)
- CYP19A1 (cytochrome P450 family 19 subfamily A member 1)
- CSNK1A1 (casein kinase 1 alpha 1)
- ZNF385B (zinc finger protein 385B)
- C5orf49
- SPMIP9 (sperm microtubule inner protein 9)
- MRPL30 (mitochondrial ribosomal protein L30)
- LOC100518318
- CENPS (centromere protein S)
- PRKCZ (protein kinase C zeta)
- FAM3D (FAM3 metabolism regulating signaling molecule D)
- PSMC3IP (PSMC3 interacting protein)
- IFT80 (intraflagellar transport 80)
- UBE2V1 (ubiquitin conjugating enzyme E2 V1)
- SPATA22 (spermatogenesis associated 22)
- RPL27 (ribosomal protein L27)
- TSPAN16 (tetraspanin 16)
- SLC26A8 (solute carrier family 26 member 8)
- PPP2R2B (protein phosphatase 2 regulatory subunit Bbeta)
- CCDC183 (coiled-coil domain containing 183)
- APOC2 (apolipoprotein C2)
- LOC110258323
- F1SMF9_PIG
- SNRPD3 (small nuclear ribonucleoprotein D3 polypeptide)
- MORN3 (MORN repeat containing 3)
- HNRNPA0 (heterogeneous nuclear ribonucleoprotein A0)
- RSPH9 (radial spoke head component 9)
- HNRNPUL2 (heterogeneous nuclear ribonucleoprotein U like 2)
- SMCO2 (single-pass membrane protein with coiled-coil domains 2)
- ASGR2 (asialoglycoprotein receptor 2)
- UBAP1 (ubiquitin associated protein 1)
- RNASEH2A (ribonuclease H2 subunit A)
- FLYWCH2 (FLYWCH family member 2)
- RPS15 (ribosomal protein S15)
- SEC13 (SEC13 homolog, nuclear pore and COPII coat complex component)
- RPL22L1 (ribosomal protein L22 like 1)
- SPATA21 (spermatogenesis associated 21)
- LOC102164641 (zDHHC palmitoyltransferase 4)
- CFAP184 (cilia and flagella associated protein 184)
- CDCA5 (cell division cycle associated 5)
- CAMK4 (calcium/calmodulin dependent protein kinase IV)
- LMNTD1 (lamin tail domain containing 1)
- PHACTR1 (phosphatase and actin regulator 1)
- SUMO3 (small ubiquitin like modifier 3)
- TSSK3 (testis specific serine kinase 3)
- HSD17B11 (hydroxysteroid 17-beta dehydrogenase 11)
- UBAC2 (UBA domain containing 2)
- A0A287B0D2_PIG
- UBXN11 (UBX domain protein 11)
- PRADC1 (protease associated domain containing 1)
- SNRPF (small nuclear ribonucleoprotein polypeptide F)
- RPS29 (ribosomal protein S29)
- PSMD4 (proteasome 26S subunit ubiquitin receptor, non-ATPase 4)
- S100A10 (S100 calcium binding protein A10)
- PFKM (phosphofructokinase, muscle)
- ADAM29 (ADAM metallopeptidase domain 29)
- HPF1 (histone PARylation factor 1)
- RPL18A (ribosomal protein L18a)
- HAUS1 (HAUS augmin like complex subunit 1)
- C3H16orf90 (chromosome 3 C16orf90 homolog)
- NDUFB3 (NADH:ubiquinone oxidoreductase subunit B3)
- GPR161 (G protein-coupled receptor 161)
- FARS2 (phenylalanyl-tRNA synthetase 2, mitochondrial)
- KHSRP (KH-type splicing regulatory protein)
- TMPRSS2 (transmembrane serine protease 2)
- RABEPK (Rab9 effector protein with kelch motifs)
- OSBPL9 (oxysterol binding protein like 9)
- ZPR1 (ZPR1 zinc finger)
- MTX2 (metaxin 2)
- RBBP4 (RB binding protein 4, chromatin remodeling factor)
- F1SE17_PIG
- HIPK3 (homeodomain interacting protein kinase 3)
- UBR5 (ubiquitin protein ligase E3 component n-recognin 5)
- ALG9 (ALG9 alpha-1,2-mannosyltransferase)
- BRD8 (bromodomain containing 8)
- LENG1 (leukocyte receptor cluster member 1)
- SNRPD1 (small nuclear ribonucleoprotein D1 polypeptide)
- CWC27 (CWC27 spliceosome associated cyclophilin)
- CIMIP1 (ciliary microtubule inner protein 1)
- CDCA3 (cell division cycle associated 3)
- PAM16 (presequence translocase associated motor 16)
- VWA3A (von Willebrand factor A domain containing 3A)
- SNX21 (sorting nexin family member 21)
- CIMIP2C (ciliary microtubule inner protein 2C)
- A0A287BKE9_PIG
- ISCU (iron-sulfur cluster assembly enzyme)

Genes annotated directly: confidence 2, Array | confidence 3, FAANG (61):
LZTFL1 TSACC HSP90AA1 SH3GLB1 DYNLL1 CETN1 EIF1 SOFU1 RANBP1 TNP1 FAM229B ZFAND3 PRM2 ZNF706 ADAM3A RPL6 HSPB9 PGAM2 YBX1 SPINK2 CIBAR1 MS4A14 TEX44 SPATA6 UBE2N
ANKRD35 ACTG1 RPS24 OAZ3 C12orf54 RPS18 DNAJC5B TRAM1 SPATA7 USP50 DUSP15 LOC100516797 SPA17 SMCP DNAJB8 MORN2 ADORA3 CABYR PPIA CCDC70 H1-7 IQCF1 RPS7 PHF7 PEBP4
SUMO2 COX7A2 HMGB4 RPS27 LOC100516119 A0A5G2QBT0_PIG ACRBP YBX2 HABP4 TNP2 RPL24

Genes annotated directly: confidence 2, Array (212):
A0A5G2QQM5_PIG, ABCB7, ACSL4, ACVR2B, ADGRA2, AFF2, AGER, AKAP4, ARAF, ARHGAP36, ARHGEF9, ARMCX3, ATG4A, ATP11C, ATP2A3, ATP5MC2, ATP6AP2, ATP6V1B2, ATRX, ATXN1, BCL2L11, BEX1, BGN, CA5B, CACHD1,
CAND1, CASK, CCNT1, CDK16, CDKL5, CETN2, CITED1, COL6A3, CORIN, CXHXorf66, CYFIP2, DBNDD2, DDX3X, DIAPH2, DKC1, DNAJB3, ELN, ERGIC3, F1RNZ2_PIG, F1S4M2_PIG, F1SFT7_PIG, FAM120C, FBN1, FHL1, FIGN,
FKBP10, FUNDC2, GLIS3, GOLGA7, GPM6B, GPRASP3, GRIA3, GRIN2A, GSC2, H2AC21, HACD2, HDAC6, HIF1AN, HSPB6, HUWE1, I3LBH4_PIG, IDH3G, IDS, IGBP1, IGFBP5, IGSF3, IMP4, IRAK1, ITPA, JADE3,
KALRN, KANK4, KCNA1, KCNK17, KCNMA1, KDM5C, KDM6A, KIAA1549, KIRREL1, LGALSL, LHX9, LOC100154405, LOC100515554, LOC100518170, LOC100624329, LOC100624648, LOC102164863, LOC110257159, LPO, LRRC20, LRRC47, MAB21L3, MAD2L1BP, MAGED1, MAGT1,
MAOA, MAP3K7, MATN4, MED12, MID1, MIR1343, MIR370, MIR574, MORF4L2, MPPED2, MSL3, MSN, MTCL2, NAV1, NID1, NKRF, NSDHL, NTN1, NUDT7, NXT2, OCRL, OFD1, OR51E1, OTUD5, P2RX5,
PCK1, PDHA1, PDK3, PERP, PGRMC1, PHEX, PHIP, PHKA2, PIGA, PLCB4, PLCE1, PLEKHG2, PLP1, PLS3, POLD3, POPDC1, POPDC2, PPIF, PPT1, PREX1, PRIMA1, PRPS1, PRRG1, PRRT3, PRRX2,
PSMD10, PSMF1, PTPN14, RAPH1, RBBP7, RNASE1, RNF150, RNF181, RPSA, RYR2, S100A11, SAT1, SCML1, SH3BGRL, SLC25A5, SLC31A1, SLC38A5, SLC40A1, SLC4A3, SLC6A8, SLC9A6, SMARCA1, SRPX, ssc-miR-150, ssc-miR-181d-5p,
ssc-miR-202-5p, ssc-miR-30a-5p, STAG2, STAT5A, STOX2, SYAP1, SYNE1, TAB3, TAF9B, TET1, TET2, THOC2, THSD4, TLR3, TMEM102, TMEM45A, TMEM47, TMSB4X, TRAPPC9, TRIM9, TSPYL2, TTBK1, TXNDC5, UBA1, UBAP2L,
UBD, UPF3B, USP22, UTP23, VAMP7, VEZF1, WFDC2, WNK3, ZBTB38, ZMYM3, ZNF618, ZNF644

Genes annotated directly: confidence 2, Array | confidence 0, FAANG (183):
ABCA3, ABCG2A, ACP2, ACY1, ADAMTS9, ADGRE5, ADGRL2, ALG11, ALG8, ANKFY1, ANTXR1, ANTXR2, AP5Z1, ARHGEF17, ARVCF, AS3MT, ASB6, ASCC2, ATP2B1, ATP8A1, ATRNL1, BBX, BCL9L, BNC2, C1QTNF1,
CALCRL, CCDC71L, CCNT2, CD55, CFLAR, CHD6, CHGA, CITED2, CKB, CLIC5, CNGB1, COL5A1, CORO1C, CPNE3, CREB3L2, CSTF2T, CTIF, DAG1, DENND1A, DPAGT1, DSPP, DTNA, DYRK1A, ENPP1, EPB41L4B,
ERBB4, ETV6, FAM13A, FBRSL1, FBXO33, FGFR2, FHOD3, FLRT3, FOXO3, FRMD4A, FZD4, GLIS2, H1-3, H2AC12, HDAC1, HDAC9, HDHD2, HECTD2, HERC1, HGSNAT, HPSE, IGF1R, IGF2R, IKZF3, ILDR2,
INHBA, INO80D, IRAK3, IREB2, ITPR2, KIF13B, KLF12, KMT2A, KMT2C, LAMA2-2, LDB2, LGALS9, LGI1, LHCGR, LIX1L, LOC100513889, LOC100515348, MAP3K21, MBOAT2, MEF2D, MGA, MMP2, MSI2, MSRB3, NFIB,
NIBAN1, NOM1, NOVA2, NR5A1, NTRK3, OAS2, PARD3B, PARP16, PDE4D, PFKFB3, PIGB, PIK3R1, PLOD2, PLXNA1, PRELP, PRKAB2, PRKCA, PRKD1, PRR14L, PTCH1, RAB30, RAP1GAP2, RBMS2, RIGI, RNF144A,
ROBO1, RORA, RUBCN, S1PR3, SEMA5A, SEMA6D, SETBP1, SGSH, SH3PXD2B, SLA-6, SLA-DMA, SLC12A6, SLC16A10, SLC29A1, SLC33A2, SLC38A2, SP3, SPOCK3, SPRED1, SSH1, ST3GAL2, SUFU, SYNGR1, SZT2, TACC1,
TAF1, TANC2, TCF4, THRA, TMCC3, TMEM209, TNFRSF1B, TNS3, TP53BP1, TPCN1, TRAK1, TRAM2, TRANK1, TRIOBP, TRPC1, TTC7B, TTC9, UGGT1, UNC5B, VEGFA, WDR86, WDR87, WLS, XPC, ZBTB20,
ZC3HAV1, ZDHHC16, ZDHHC2, ZDHHC6, ZEB2, ZNF827, ZYG11B, ZZEF1

Genes annotated directly: confidence 3, Array | confidence 1, FAANG (34):
- ATP5MC1 (ATP synthase membrane subunit c locus 1)
- GET4 (guided entry of tail-anchored proteins factor 4)
- HIPK1 (homeodomain interacting protein kinase 1)
- FBXL20 (F-box and leucine rich repeat protein 20)
- RHBDD2 (rhomboid domain containing 2)
- PRDM2 (PR/SET domain 2)
- JOSD1 (Josephin domain containing 1)
- LPCAT3 (lysophosphatidylcholine acyltransferase 3)
- ZBTB17 (zinc finger and BTB domain containing 17)
- CCDC25 (coiled-coil domain containing 25)
- ERAL1 (Era like 12S mitochondrial rRNA chaperone 1)
- NFAT5 (nuclear factor of activated T cells 5)
- APP (amyloid beta precursor protein)
- EXOSC7 (exosome component 7)
- KMT2E (lysine methyltransferase 2E (inactive))
- MDH2 (malate dehydrogenase 2)
- HSPA8 (heat shock protein family A (Hsp70) member 8)
- PLTP (phospholipid transfer protein)
- H2AC1 (H2A clustered histone 1)
- HSD17B4 (hydroxysteroid 17-beta dehydrogenase 4)
- ANKRD17 (ankyrin repeat domain 17)
- ADNP (activity dependent neuroprotector homeobox)
- FBXO21 (F-box protein 21)
- FRS2 (fibroblast growth factor receptor substrate 2)
- ADORA1 (adenosine A1 receptor)
- LUM (lumican)
- PTPN13 (protein tyrosine phosphatase non-receptor type 13)
- ELOVL5 (ELOVL fatty acid elongase 5)
- HSD17B8 (hydroxysteroid 17-beta dehydrogenase 8)
- UBA3 (ubiquitin like modifier activating enzyme 3)
- ATP1A1 (ATPase Na+/K+ transporting subunit alpha 1)
- IGF1 (insulin like growth factor 1)
- HTRA1 (HtrA serine peptidase 1)
- LOC100739719

Genes annotated directly: confidence 3, Array (19):
ASIC1 CCND2 GABARAP IGF2 LAMP2 LOC100154071 LOC100158121-2 MBNL3 MCOLN2 MIR328 MUC13 PGK1 PWWP3B RBMX RPS4X ssc-miR-10a-5p ssc-miR-499-5p TSC22D3 USP9X

Genes annotated directly: confidence 3, Array; FAANG (40):
- SPATA3 (spermatogenesis associated 3)
- CLU (clusterin)
- GPX4 (glutathione peroxidase 4)
- CYB5A (cytochrome b5 type A)
- TMSB10 (thymosin beta 10)
- ND4 (NADH dehydrogenase subunit 4)
- COX2 (cytochrome c oxidase subunit II)
- EEF1A1 (eukaryotic translation elongation factor 1 alpha 1)
- ATP6 (ATP synthase F0 subunit 6)
- ND1 (NADH dehydrogenase subunit 1)
- RPS6 (ribosomal protein S6)
- MEA1 (male-enhanced antigen 1)
- PDIA3 (protein disulfide isomerase family A member 3)
- ND3 (NADH dehydrogenase subunit 3)
- RPL36AL (ribosomal protein L36a like)
- ND4L (NADH dehydrogenase subunit 4L)
- ATP8 (ATP synthase F0 subunit 8)
- FAM209B (family with sequence similarity 209 member B)
- UBB (ubiquitin B)
- C1orf56
- CST9L
- COX3 (cytochrome c oxidase subunit III)
- BAG6 (BAG cochaperone 6)
- YPEL1 (yippee like 1)
- RPS12 (ribosomal protein S12)
- CRISP2 (cysteine rich secretory protein 2)
- PABPC1 (poly(A) binding protein cytoplasmic 1)
- LOC100519930
- ODF1 (outer dense fiber of sperm tails 1)
- ND2 (NADH dehydrogenase subunit 2)
- ND5 (NADH dehydrogenase subunit 5)
- DHRS4 (dehydrogenase/reductase 4)
- PRM1 (protamine 1)
- FTL (ferritin light chain)
- GSTM3 (glutathione S-transferase mu 3)
- YBX3 (Y-box binding protein 3)
- MORF4L1 (mortality factor 4 like 1)
- COX1 (cytochrome c oxidase subunit I)
- CYTB (cytochrome b)
- ODF2 (outer dense fiber of sperm tails 2)

Genes annotated directly: confidence 1, Array | confidence 3, FAANG (11):
A0A287A7T3_PIG BCAP29 CDC34 FTH1 HAGH NDUFB4 RPLP1 RPS25 RPS27A RPS8 TMCO5A

Genes annotated directly: confidence 3, FAANG (19):
- RPL37A (ribosomal protein L37a)
- SERF2 (small EDRK-rich factor 2)
- RPS3A (ribosomal protein S3A)
- RPLP2 (ribosomal protein lateral stalk subunit P2)
- CALR (calreticulin)
- LOC100622849
- STMN1 (stathmin 1)
- TPPP2 (tubulin polymerization promoting protein family member 2)
- TRIM36 (tripartite motif containing 36)
- CALM3 (calmodulin 3)
- KPNA2 (karyopherin subunit alpha 2)
- RPS20 (ribosomal protein S20)
- INSL3 (insulin like 3)
- RPL23 (ribosomal protein L23)
- PFDN1 (prefoldin subunit 1)
- IZUMO4 (IZUMO family member 4)
- EEF1G (eukaryotic translation elongation factor 1 gamma)
- LOC100049687
- CALR3 (calreticulin 3)

Identifier: BTO:0001363
Parent terms: is a male reproductive gland; is a gonad; is a internal male genital organ
